# cat-scratch disease

Organism: Homo sapiens
Source: Enrichr library Jensen DISEASES
Set type: genes associated with a disease
Resource: http://diseases.jensenlab.org/

Genes (9):
ASB14 CD40LG EEA1 EXOSC5 HSPD1 HTRA1 PPP1R14A TRW-CCA7 UBASH3B
